microRNA set: AUUGGGU
Species: Arabidopsis thaliana
Database: miEAA, miRBase Seed family mature

microRNAs (1):
ath-miR5028
